Organism: Mus musculus
Source: Gene Ontology annotations
Aspect: molecular function
Evidence codes: IEA electronic annotation; ISO sequence orthology; ISS sequence or structural similarity

Genes annotated directly (4):
- C1qbp (complement component 1, q subcomponent binding protein): enables, ISS; ISO
- Ctsb (cathepsin B): enables, ISO
- Ctsh (cathepsin H): enables, ISO; IEA
- Ctsl (cathepsin L): enables, ISO

GO term: kininogen binding
Binding to a kininogen, a kinin precursor.
Identifier: GO:0030984
Parent terms: is a protein binding
